rRNA (pseudouridine-N3-)-methyltransferase activity
Pseudomonas aeruginosa PAO1, Gene Ontology annotations

Catalysis of the reaction: S-adenosyl-L-methionine + rRNA = S-adenosyl-L-homocysteine + rRNA containing N3-methylpseudouridine.

Identifier: GO:0070038
Parent terms: is a rRNA (pseudouridine) methyltransferase activity
Aspect: molecular function
Evidence codes: IBA biological aspect of ancestor; IEA electronic annotation

Genes annotated directly (1):
- PA4004 (23S rRNA (pseudouridine(1915)-N(3))-methyltransferase RlmH): enables, IBA; IEA
